Transcription factor: ZSCAN21 (zinc finger and SCAN domain containing 21)
Species: Homo sapiens
Database: ChEA3 tissue library, muscle
Content: genes co-expressed with the factor in samples of this tissue

Co-expressed genes (300):
MTIF3, EXOSC5, UQCR10, MRPL53, MRPL39, TATDN3, MRPS17, ZCWPW2, MRPS31, MRPS15, TPRKB, SGF29, CCDC25, SHLD1, FMC1, MRPL44, LENG1, TRMT61B, ALKBH3, SIRAL1, NTMT1, MRPL40, HDDC2, RPL9P18, NDUFA3,
NUBP1, ZNF16, PCGF1, DNAJC19, CTC-484M2.1, EIF2B3, ZNF576, AIMP1, CHCHD5, RP11-401L13.4, RPL7P50, RPL7P15, FTH1P11, RP11-435F13.2, CTD-2192J16.15, BLVRA, DCPS, LCMT1, AC021016.7, RP11-791G16.2, PARD6A, TTF1, COA3, OSER1, NDUFAF4,
BOLA3, FIS1, FAM161B, MRPL57, MRPL20, C1orf50, PSMB6, MRPS35, THAP11, THAP1, COA6, BLVRB, CYSTM1, GMPR, MIF4GD, NDUFA7, RAD23A, NDUFA12, COX14, RPL6P25, NDUFS4, NSMCE2, CISD1, APIP, MRPL45,
HIGD2A, RSL1D1, MRPS22, COX7A1, ALKBH1, MRPS18A, METTL5, EEF1A1P28, IMMP1L, BRF2, RP11-262D11.2, TMEM186, RPL7P38, RPL7P47, COX17, SMUG1, NDUFB4, SLC25A26, RPS7P4, MRPL33, WDR53, RPL10P3, WBP4, STOML2, HAX1,
DRG1, CHRAC1, COX6B1, TFB2M, LAMTOR2, RP3-417G15.1, MRPL21, PSMD7, NDUFA6, RPL35P5, MRPL14, EIF3K, POLR2I, SPATA24, DNTTIP1, ZNF32, SCNM1, UQCRQ, RP11-343C2.11, NDUFB2, RPL7P13, LACTB2, TMEM11, SDHD, GEMIN7,
SMIM19, MRPL48, MLX, CRADD, CAMTA1, MRPS11, TRPT1, SNAPC5, UFSP2, MRM3, UQCC2, CHURC1-FNTB, COX4I1, OPTN, TMEM126A, NDUFC1, PPID, AC007969.5, RPL5P17, KGD4, OSGEPL1, EEF1GP4, ABRAXAS2, MED11, MRPS10,
NPRL2, NDUFC2, ALKBH4, RPH3AL, RWDD3, MRPL43, TTC1, RWDD1, ELP3, MCEE, NHEJ1, ATP5MC2, MRM2, MRPS7, SDHAF3, USP39, FARS2, UQCRC1, ATP5PF, GID4, TSLIG2, LIAS, SELENOK, ATP5PO, TIMM21,
OARD1, DNAJA3, SETD9, EIF2D, LRRC23, MRPS9, LAMTOR5, RP11-209A2.1, PSMC2, MRPL24, MICOS10, EEF1A1P42, TMEM14B, RPP38, CAMLG, GALM, ZCRB1, TDRKH, C19orf47, BABAM2, ZNF34, SLIRP, CRACDL, NDUFB9, PLGRKT,
MTRR, RPL10P1, LRIF1, RP9, CD79B, MRPL47, LYSET, COX8A, CGRRF1, TRAPPC2L, MTRF1, RPL7AP6, ZC3HC1, FBXO6, GPANK1, ECSIT, MRPS18B, HIKESHI, MAPKAPK3, TMEM242, NGDN, ATP5PD, RTF2, NDUFB3, UBIAD1,
MMADHC, XTBD1, TIMM8B, NKIRAS1, NTPCR, CCDC121, RP11-864G5.1, COXFA4, TIMM9, PET117, SNU13, NDUFB6, KRT10-AS1, EIF1, TOMM7, AMZ2P1, CTD-2290C23.1, TIMM10, EIF2B4, HEXIM2, MRPL1, PLAAT3, EMC3, MGST2, CDK5RAP1,
FHL3, SLC2A8, RPS16, SIRT4, ZNF2, ATP5MG, RPS5P3, MACO1, COX6C, HAGH, OXSM, MALSU1, MED7, CHCHD4, RP11-254B13.4, RNF7, FTH1P12, FSAF1, CDADC1, FTH1P3, PRUNE1, ATP5F1C, COA8, MRPL11, COPS3,
SDHB, TERF2, LSM10, NDUFAF1, NME6, RPL9P32, IGBP1, RP13-824C8.2, MTMR14, SMIM26, CHCHD1, EBAG9, SNX15, CEP63, DHRS7B, DCUN1D2, EIF4EBP3, GKAP1, TRIP10, NDUFA2, CBLL1, GAPDHP2, EEF1B2P6, TIMM23, PTRHD1
